Organism: Homo sapiens
Source: Human Phenotype Ontology gene annotations

Genes with this phenotype in their diseases (24):
- B4GAT1 (beta-1,4-glucuronyltransferase 1): muscular dystrophy-dystroglycanopathy (congenital with brain and eye anomalies), type A13 (OMIM:615287, 3/4)
- CDC42BPB (CDC42 binding protein kinase beta): Chilton-Okur-Chung neurodevelopmental syndrome (OMIM:619841, 1/12)
- CDCA7 (cell division cycle associated 7): ICF syndrome (ORPHA:2268, frequent)
- CRTAP (cartilage associated protein): Cole-Carpenter syndrome (ORPHA:2050, frequent)
- DLG5 (discs large MAGUK scaffold protein 5): Yuksel-Vogel-Bauer syndrome (OMIM:620703, 1/2)
- DNAI1 (dynein axonemal intermediate chain 1): primary ciliary dyskinesia 1 (OMIM:244400)
- DNMT3B (DNA methyltransferase 3 beta): ICF syndrome (ORPHA:2268, frequent)
- FBN1 (fibrillin 1): Shprintzen-Goldberg syndrome (ORPHA:2462, frequent)
- GCDH (glutaryl-CoA dehydrogenase): Glutaryl-CoA dehydrogenase deficiency (ORPHA:25, frequent)
- HELLS (helicase, lymphoid specific): ICF syndrome (ORPHA:2268, frequent)
- HERC1 (HECT and RLD domain containing E3 ubiquitin protein ligase family member 1): Megalencephaly-severe kyphoscoliosis-overgrowth syndrome (ORPHA:457359, occasional); macrocephaly, dysmorphic facies, and psychomotor retardation (OMIM:617011, 1/2)
- MAN2B1 (mannosidase alpha class 2B member 1): Alpha-mannosidosis, infantile form (ORPHA:309282, very rare)
- MPDZ (multiple PDZ domain crumbs cell polarity complex component): hydrocephalus, nonsyndromic, autosomal recessive 2 (OMIM:615219)
- P4HB (prolyl 4-hydroxylase subunit beta): Cole-Carpenter syndrome 1 (OMIM:112240, 2/2); Cole-Carpenter syndrome (ORPHA:2050, frequent)
- PTEN (phosphatase and tensin homolog): Proteus-like syndrome (ORPHA:2969, frequent)
- RNU4-2 (RNA, U4 small nuclear 2): neurodevelopmental disorder with hypotonia, brain anomalies, distinctive facies, and absent language (OMIM:620851, 2/45)
- SEC24D (SEC24 homolog D, COPII component): Cole-Carpenter syndrome (ORPHA:2050, frequent)
- SKI (SKI proto-oncogene): Shprintzen-Goldberg syndrome (ORPHA:2462, frequent)
- SLC2A1 (solute carrier family 2 member 1): Hereditary cryohydrocytosis with reduced stomatin (ORPHA:168577, occasional)
- TRIM71 (tripartite motif containing 71): hydrocephalus, congenital communicating, 1 (OMIM:618667, 3/3)
- TRNT1 (tRNA nucleotidyl transferase 1): congenital sideroblastic anemia-B-cell immunodeficiency-periodic fever-developmental delay syndrome (OMIM:616084, 1/12)
- TRPV6 (transient receptor potential cation channel subfamily V member 6): hyperparathyroidism, transient neonatal (OMIM:618188, 1/6)
- UHRF1 (ubiquitin like with PHD and ring finger domains 1): ICF syndrome (ORPHA:2268, frequent)
- ZBTB24 (zinc finger and BTB domain containing 24): ICF syndrome (ORPHA:2268, frequent)

Phenotype: Communicating hydrocephalus
A form of hydrocephalus in which there is no visible obstruction to the flow of the cerebrospinal fluid between the ventricles and subarachnoid space.
Identifier: HP:0001334
Parent terms: is a Hydrocephalus
